Organism: Homo sapiens
Source: Probes & Drugs

Targets (4):
- CYP11B1 (cytochrome P450 family 11 subfamily B member 1): cellular pActivity 6.43
- CYP11B2 (cytochrome P450 family 11 subfamily B member 2): cellular pActivity 6.43
- CYP17A1 (cytochrome P450 family 17 subfamily A member 1): biochemical pActivity 4.76
- CYP19A1 (cytochrome P450 family 19 subfamily A member 1): biochemical pActivity 6.89

Compound: PD181531
